GO term: lipopolysaccharide transfer activity
Species: Escherichia coli K-12
Database: Gene Ontology annotations
Description: Removes a lipopolysaccharide (LPS) from the outer leaflet of a donor membrane, transports it through the aqueous phase while protected in a hydrophobic pocket, and brings it to the outer leaflet of an acceptor membrane.
Identifier: GO:0140332
Synonyms: intermembrane lipopolysaccharide transfer activity; intermembrane lipopolysaccharide transporter activity; intermembrane LPS transporter activity; lipopolysaccharide carrier activity
Parent terms: is a lipid transfer activity
Aspect: molecular function
Evidence codes: IEA electronic annotation

Genes annotated directly (1):
- lptC (lipopolysaccharide transport system protein LptC): enables, IEA
